Transcription factor: NR2C1 (nuclear receptor subfamily 2 group C member 1)
Species: Homo sapiens
Database: ChEA3 tissue library, hematopoietic
Content: genes co-expressed with the factor in samples of this tissue

Co-expressed genes (300):
RP11-761B3.1, AP001258.5, RP11-767N6.2, RPS27P16, MARK2P8, HORMAD1, RPL35AP35, RP11-805L22.1, TRAPPC2P5, RP11-73B8.3, RP11-583F24.5, AC009237.5, RP11-680G24.1, RP11-420H19.2, TMF1P1, RP11-641A6.8, PRMT5P1, MRPS31P1, UBL5P2, RP5-1065J22.4, OR8B12, IGLV3-15, PRM1, MTCL1P1, DTX2P1,
ZNF552, OR5AK1P, OR5B1P, RP11-643N23.1, NDUFB8P2, AL049758.2, CLEC7A, OR13J1, PPIAP17, CTD-2518G19.1, RP11-463J7.3, NUP205, RPL29P29, NGFR, AC009945.4, OR13C6P, AC092580.2, IGHVII-26-2, RP11-58C22.1, RP13-88F20.1, FAM174A, RP11-72M10.8, RP11-310K10.1, CTD-2336H13.1, RP11-452K12.6,
DNAJA1P1, TNIP2, AP001342.1, CNTD1, CTD-3187F8.12, RP11-347C12.8, RP11-380N8.6, RP5-1053E7.3, ZNF586, RP4-640E24.1, ILF2P1, OR5B15P, SULT2B1, CD302, TUBD1, RP5-837O21.2, ARL2BPP5, NEK4P3, RP3-412A9.12, AC098828.3, AMER2, FAM81A, BBIP1, TRIM64FP, RIPPLY3,
DHX8, NEK2P2, CCNB3P1, AC138517.4, IGLV3-24, TMEM270, OR10P1, TRGC2, IFT172, TRIM60P11Y, HEATR5A, ANKRD20A18P, VAX1, OR2T3, OTUB2, MYOZ3, RPL35AP32, ACTL10, HSPA14, GEMIN2, AK7, TFAMP2, RFC3P1, RP11-758I14.2, RP11-355I22.8,
PPM1D, HOXD12, DEFA10P, PDE3B, TRIM37, ZNF43, CCDC77, GPHRA, DONSON, RP11-368M16.3, AC004941.5, CHAMP1, RP11-8J9.5, CTD-2028E8.1, KLC3, RTCA, TLDC2, FAM106A, RP11-70F11.2, RP11-973N13.2, ADCY10, AC104698.2, SIGLEC8, DCAF12L1, AC128677.3,
COL27A1, ATP5MC1P8, HLA-L, ZFR2, IQCE, ZNF320, RBM22P2, FAM76A, BFAR, RP11-342M1.7, RPL23AP16, RP11-310N16.1, ECT2, HOATZ, RP11-1259L22.2, AC073072.1, RP5-967N21.2, DIP2C-AS1, MTCH2, OR8B6P, CDK5RAP2, ANKRD20A11P, RP11-144O23.22, SLC10A5, CLDN9,
CSPG4P12, TMEM40, RP4-657E11.10, INTS6, PCDH15, RDH16, DMKN, TMPO, CATSPERG, RADX, SMARCAL1, DPPA2, PPIE, RP11-120I21.3, C5orf63, CENPC, SGSM1, RP4-612C19.2, PPIAP1, ENOSF1, ZNF527, RAD51D, ATP5MFP3, DPY19L1P1, SNAPC5,
AS3MT, TSLIG1, MAPK9, RPS20P21, FCF1P6, ANKS1B, RPS10-NUDT3, FAR2P3, METTL6, CSTL1, LCAT, SLC35E4, DAND5, NPY4R2, DPF1, AC005086.3, ALDH8A1, MTCYBP14, MIR9-1HG, RBMY3AP, SCN11A, SHCBP1L, FER1L5, C3orf49, HMGB3P20,
VPS35L, RRAGC, RP11-649E7.8, ZG16, BRIX1P1, RP11-2C24.9, KCNMB1, RP3-340B19.5, FARP1, OR7E111P, RP13-130D24.1, A1BG, CHRNB4, FBXO40, DDHD2, PRIMPOL, PCDHB9, CTC-308K20.3, AC007326.1, AP5S1, TRABD2A, PPARA, RP11-813P10.2, VWC2, GTF3C3,
PEX2, FSD1L, CDH12, PFKFB2, PIWIL1, GTF2IRD2, GADL1, DRAXIN, AMDHD1, TSPAN19, ANKRD29, CHFR, IFFO1, TPMTP2, EFCAB6, SFXN5, NIPAL1, ZNF519, AC114812.10, RP1-27O5.3, GHSR, HLA-K, CSNK1G1, ONECUT3, ZNF534,
HAUS8, HORMAD2, ATAD5, RAX, FABP7, TTC34, RP11-209M4.1, C2orf81, RPL23AP31, ZNF587, NOTCH4, SLC35E3, SYT17, IL1RAP, CYP3A5, DCTN3, QPCTL, TMEM41B, SLC19A4P, MBTPS2, HYAL4, PDLIM2, WDR31, SLC5A12, RP11-63N3.2,
CA5A, KCTD19, EI24P4, TATDN3, CYP4F8, FGF22, CXXC4, SYCP1, SDR42E1, ARPIN, OR13I1P, RP11-578F21.1, GOLGA6L11P, PRR5-ARHGAP8, TEFM, AKR1B10P2, MYH7B, CT45A7, RBMXL2, ZFP42, ZFAT, RNF135, CEP83, AP000889.1, TNFRSF9
